Irf9 (interferon regulatory factor 9)
Mus musculus, RegNetwork

Targets (66):
2410137M14Rik, B2m, Cd44, Emx1, Fcgr1, Fos, Gbp2b, Gsx1, H2-Aa, H2-K1, H2-M1, H2-M10.1, H2-M10.3, H2-M10.5, H2-M10.6, H2-M11, H2-M3, H2-M9, H2-Q1, H2-Q4, Hoxb8, Icam1, Ifi35, Ifit1, Ifit3,
Ifna13, Ifna4, Ifnar2, Ifnb1, Ifng, Igtp, Irf1, Irf2, Irf4, Irf5, Irf6, Irf7, Irf8, Irgm1, Isg15, Jak1, Mixl1, Mt2, Oas1d, Oas1e, Oas1f, Oas1h, Oas3, Oasl1, Oasl2,
Parp14, Pml, Pou2f1, Rsad2, Rtp4, Sox6, Stat1, Stat2, Stat3, Stat4, Stat5a, Stat5b, Stat6, Tyk2, Usp18, Vcam1
